Gene set: Peripheral neuropathy-myopathy-hoarseness-hearing loss syndrome ORPHA:397744
Species: Homo sapiens
Database: Enrichr library Orphanet Augmented 2021
Set type: genes associated with a disease
Resource: http://www.orphadata.org/

Genes (101):
- CAMSAP3 (calmodulin regulated spectrin associated protein family member 3)
- AZGP1 (alpha-2-glycoprotein 1, zinc-binding)
- VWA1 (von Willebrand factor A domain containing 1)
- PRR15L (proline rich 15 like)
- CKMT1B (creatine kinase, mitochondrial 1B)
- CDS1 (CDP-diacylglycerol synthase 1)
- ESRP2 (epithelial splicing regulatory protein 2)
- PCDH1 (protocadherin 1)
- LRATD1 (LRAT domain containing 1)
- FGFR2 (fibroblast growth factor receptor 2)
- AGR2 (anterior gradient 2, protein disulphide isomerase family member)
- SLC9A2 (solute carrier family 9 member A2)
- PTPN3 (protein tyrosine phosphatase non-receptor type 3)
- PPL (periplakin)
- MYH14 (myosin heavy chain 14)
- ERBB3 (erb-b2 receptor tyrosine kinase 3)
- PLEKHA6 (pleckstrin homology domain containing A6)
- GAREM1 (GRB2 associated regulator of MAPK1 subtype 1)
- MUC3A (mucin 3A, cell surface associated)
- CAPN9 (calpain 9)
- ARHGEF16 (Rho guanine nucleotide exchange factor 16)
- WNK2 (WNK lysine deficient protein kinase 2)
- COBL (cordon-bleu WH2 repeat protein)
- AC007325
- KRT19 (keratin 19)
- ENTREP1 (endosomal transmembrane epsin interactor 1)
- ATP1B1 (ATPase Na+/K+ transporting subunit beta 1)
- CDH1 (cadherin 1)
- C1orf210 (chromosome 1 open reading frame 210)
- CADPS2 (calcium dependent secretion activator 2)
- GRB7 (growth factor receptor bound protein 7)
- ELF3 (E74 like ETS transcription factor 3)
- CKMT1A (creatine kinase, mitochondrial 1A)
- SLC52A3 (solute carrier family 52 member 3)
- BCAM (basal cell adhesion molecule (Lutheran blood group))
- GRHL2 (grainyhead like transcription factor 2)
- MAB21L4 (mab-21 like 4)
- FXYD3 (FXYD domain containing ion transport regulator 3)
- KIF12 (kinesin family member 12)
- TACC2 (transforming acidic coiled-coil containing protein 2)
- IL20RA (interleukin 20 receptor subunit alpha)
- NPNT (nephronectin)
- C11orf52 (chromosome 11 open reading frame 52)
- ITGB4 (integrin subunit beta 4)
- EPN3 (epsin 3)
- HID1 (HID1 domain containing)
- MYO5B (myosin VB)
- KIAA1217 (KIAA1217)
- CBLC (Cbl proto-oncogene C)
- TTC39A (tetratricopeptide repeat domain 39A)
- RAB25 (RAB25, member RAS oncogene family)
- SHROOM3 (shroom family member 3)
- RNF128 (ring finger protein 128)
- ANO1 (anoctamin 1)
- ARFGEF3 (ARFGEF family member 3)
- GOLT1A (golgi transport 1A)
- RBBP8NL (RBBP8 N-terminal like)
- CYP2J2 (cytochrome P450 family 2 subfamily J member 2)
- CLDN3 (claudin 3)
- NEBL (nebulette)
- RAB17 (RAB17, member RAS oncogene family)
- S100A14 (S100 calcium binding protein A14)
- PLEKHA7 (pleckstrin homology domain containing A7)
- EMP2 (epithelial membrane protein 2)
- GJB1 (gap junction protein beta 1)
- MAL2 (mal, T cell differentiation protein 2)
- MARVELD3 (MARVEL domain containing 3)
- FAM110C (family with sequence similarity 110 member C)
- GPRC5C (G protein-coupled receptor class C group 5 member C)
- OVOL2 (ovo like zinc finger 2)
- KIAA1671 (KIAA1671)
- DSP (desmoplakin)
- FUT3 (fucosyltransferase 3 (Lewis blood group))
- EPB41L4B (erythrocyte membrane protein band 4.1 like 4B)
- LAD1 (ladinin 1)
- PTPRF (protein tyrosine phosphatase receptor type F)
- ENTPD8 (ectonucleoside triphosphate diphosphohydrolase 8)
- ESRP1 (epithelial splicing regulatory protein 1)
- CLDN4 (claudin 4)
- HSD11B2 (hydroxysteroid 11-beta dehydrogenase 2)
- SOWAHB (sosondowah ankyrin repeat domain family member B)
- SLC44A3 (solute carrier family 44 member 3)
- MYO6 (myosin VI)
- TMPRSS2 (transmembrane serine protease 2)
- FA2H (fatty acid 2-hydroxylase)
- SYT7 (synaptotagmin 7)
- PRSS8 (serine protease 8)
- IRF6 (interferon regulatory factor 6)
- ERBB2 (erb-b2 receptor tyrosine kinase 2)
- SHANK2 (SH3 and multiple ankyrin repeat domains 2)
- MYO5C (myosin VC)
- USP54 (ubiquitin specific peptidase 54)
- TSPAN1 (tetraspanin 1)
- TMEM125 (transmembrane protein 125)
- CXADR (CXADR cell adhesion molecule)
- FGFR3 (fibroblast growth factor receptor 3)
- CGN (cingulin)
- PLEKHH1 (pleckstrin homology, MyTH4 and FERM domain containing H1)
- MTUS1 (microtubule associated scaffold protein 1)
- EFNA1 (ephrin A1)
- EPCAM (epithelial cell adhesion molecule)
